microRNA set: negative regulation of biosynthetic process
Species: Homo sapiens
Database: miEAA, miRPathDB GO Biological process mature

microRNAs (249):
hsa-let-7a-2-3p, hsa-let-7a-3p, hsa-let-7a-5p, hsa-let-7b-3p, hsa-let-7c-3p, hsa-let-7c-5p, hsa-let-7f-1-3p, hsa-let-7f-2-3p, hsa-let-7g-3p, hsa-miR-100-5p, hsa-miR-101-3p, hsa-miR-103a-3p, hsa-miR-106a-5p, hsa-miR-106b-5p, hsa-miR-107, hsa-miR-10a-3p, hsa-miR-1179, hsa-miR-1181, hsa-miR-1207-5p, hsa-miR-1229-3p, hsa-miR-124-3p, hsa-miR-1252-3p, hsa-miR-125a-5p, hsa-miR-125b-5p, hsa-miR-1277-5p,
hsa-miR-128-1-5p, hsa-miR-128-2-5p, hsa-miR-128-3p, hsa-miR-130a-3p, hsa-miR-130b-3p, hsa-miR-1321, hsa-miR-1343-5p, hsa-miR-135a-5p, hsa-miR-135b-5p, hsa-miR-138-5p, hsa-miR-140-5p, hsa-miR-141-3p, hsa-miR-144-3p, hsa-miR-144-5p, hsa-miR-145-5p, hsa-miR-146a-5p, hsa-miR-148a-3p, hsa-miR-149-5p, hsa-miR-152-3p, hsa-miR-153-3p, hsa-miR-155-3p, hsa-miR-155-5p, hsa-miR-15a-5p, hsa-miR-15b-5p, hsa-miR-16-5p,
hsa-miR-17-3p, hsa-miR-17-5p, hsa-miR-181a-5p, hsa-miR-181b-5p, hsa-miR-181c-5p, hsa-miR-181d-5p, hsa-miR-182-5p, hsa-miR-183-5p, hsa-miR-184, hsa-miR-185-5p, hsa-miR-186-5p, hsa-miR-18a-3p, hsa-miR-18a-5p, hsa-miR-190a-3p, hsa-miR-193b-3p, hsa-miR-194-5p, hsa-miR-195-5p, hsa-miR-196a-5p, hsa-miR-196b-3p, hsa-miR-196b-5p, hsa-miR-198, hsa-miR-199a-5p, hsa-miR-19a-3p, hsa-miR-19b-3p, hsa-miR-200a-3p,
hsa-miR-200a-5p, hsa-miR-200b-3p, hsa-miR-200c-3p, hsa-miR-203a-3p, hsa-miR-203a-5p, hsa-miR-204-5p, hsa-miR-205-5p, hsa-miR-20a-5p, hsa-miR-20b-5p, hsa-miR-21-5p, hsa-miR-210-3p, hsa-miR-2110, hsa-miR-212-3p, hsa-miR-214-3p, hsa-miR-215-5p, hsa-miR-218-5p, hsa-miR-219a-5p, hsa-miR-22-3p, hsa-miR-221-3p, hsa-miR-222-3p, hsa-miR-223-3p, hsa-miR-2277-5p, hsa-miR-23a-3p, hsa-miR-23b-3p, hsa-miR-25-3p,
hsa-miR-26a-5p, hsa-miR-27a-3p, hsa-miR-27b-3p, hsa-miR-296-3p, hsa-miR-29a-3p, hsa-miR-29b-3p, hsa-miR-29c-3p, hsa-miR-300, hsa-miR-301a-3p, hsa-miR-301b-3p, hsa-miR-302b-5p, hsa-miR-302d-5p, hsa-miR-30a-3p, hsa-miR-30b-5p, hsa-miR-30c-5p, hsa-miR-30d-5p, hsa-miR-31-5p, hsa-miR-3148, hsa-miR-3150a-3p, hsa-miR-3175, hsa-miR-3177-3p, hsa-miR-320b, hsa-miR-320c, hsa-miR-324-3p, hsa-miR-331-3p,
hsa-miR-339-3p, hsa-miR-33a-5p, hsa-miR-340-5p, hsa-miR-342-5p, hsa-miR-34a-3p, hsa-miR-34a-5p, hsa-miR-34b-5p, hsa-miR-34c-3p, hsa-miR-34c-5p, hsa-miR-3616-3p, hsa-miR-3666, hsa-miR-3680-3p, hsa-miR-3692-3p, hsa-miR-376c-3p, hsa-miR-378a-3p, hsa-miR-381-3p, hsa-miR-410-3p, hsa-miR-421, hsa-miR-422a, hsa-miR-423-5p, hsa-miR-424-5p, hsa-miR-4260, hsa-miR-4278, hsa-miR-429, hsa-miR-4295,
hsa-miR-4325, hsa-miR-4328, hsa-miR-4467, hsa-miR-448, hsa-miR-449a, hsa-miR-4509, hsa-miR-450a-2-3p, hsa-miR-450b-5p, hsa-miR-452-5p, hsa-miR-454-3p, hsa-miR-4664-5p, hsa-miR-4667-5p, hsa-miR-4700-5p, hsa-miR-4716-3p, hsa-miR-4720-3p, hsa-miR-4756-5p, hsa-miR-4804-3p, hsa-miR-486-3p, hsa-miR-488-5p, hsa-miR-491-5p, hsa-miR-493-3p, hsa-miR-494-3p, hsa-miR-495-3p, hsa-miR-497-5p, hsa-miR-4999-3p,
hsa-miR-5011-5p, hsa-miR-503-5p, hsa-miR-505-5p, hsa-miR-507, hsa-miR-519a-3p, hsa-miR-519b-3p, hsa-miR-519c-3p, hsa-miR-524-5p, hsa-miR-548aa, hsa-miR-548ac, hsa-miR-548ae-3p, hsa-miR-548ah-3p, hsa-miR-548aj-3p, hsa-miR-548am-3p, hsa-miR-548ap-3p, hsa-miR-548aq-3p, hsa-miR-548at-3p, hsa-miR-548ay-3p, hsa-miR-548bb-3p, hsa-miR-548d-3p, hsa-miR-548e-5p, hsa-miR-548h-3p, hsa-miR-548t-3p, hsa-miR-548x-3p, hsa-miR-548z,
hsa-miR-557, hsa-miR-5572, hsa-miR-5681a, hsa-miR-5682, hsa-miR-582-5p, hsa-miR-590-5p, hsa-miR-605-3p, hsa-miR-6126, hsa-miR-615-3p, hsa-miR-630, hsa-miR-6512-5p, hsa-miR-656-3p, hsa-miR-663a, hsa-miR-664a-3p, hsa-miR-6716-3p, hsa-miR-6731-5p, hsa-miR-6732-5p, hsa-miR-6740-5p, hsa-miR-675-5p, hsa-miR-6756-5p, hsa-miR-6763-5p, hsa-miR-6766-5p, hsa-miR-6782-3p, hsa-miR-6794-5p, hsa-miR-6795-5p,
hsa-miR-6814-3p, hsa-miR-6820-5p, hsa-miR-6825-5p, hsa-miR-6872-5p, hsa-miR-6885-5p, hsa-miR-6887-5p, hsa-miR-708-5p, hsa-miR-744-5p, hsa-miR-7844-5p, hsa-miR-7849-3p, hsa-miR-8085, hsa-miR-8089, hsa-miR-877-5p, hsa-miR-9-5p, hsa-miR-92a-1-5p, hsa-miR-92a-2-5p, hsa-miR-92a-3p, hsa-miR-92b-3p, hsa-miR-93-5p, hsa-miR-935, hsa-miR-95-5p, hsa-miR-96-5p, hsa-miR-98-3p, hsa-miR-99a-5p
